microRNA set: G-protein beta/gamma-subunit complex binding (GO:0031683)
Species: Rattus norvegicus
Database: miEAA, GO Annotations indirect mature

microRNAs (4):
- rno-miR-150-5p
- rno-miR-290
- rno-miR-30e-5p
- rno-miR-342-3p
